Gene list: negative regulation of intracellular signal transduction (GO:1902532)
Species: Caenorhabditis elegans
Database: WormEnrichr library GO Biological Process GeneRIF Predicted zscore
Set type: genes predicted for the term from their co-expression with genes already linked to it

Genes (200):
aat-5, abts-3, acy-2, aex-3, amt-3, apt-9, arcp-1, bug-1, C03H5.6, C26D10.6, C34F6.10, cab-1, cal-4, camt-1, ccb-1, cdka-1, cest-19, cfi-1, cha-1, che-12, che-7, ckr-2, cla-1, clh-2, clip-1,
cpna-5, daf-37, daf-5, dgk-1, dgk-3, dgk-5, DH11.5, dmsr-1, dmsr-8, dop-1, dop-2, dop-5, dyn-1, eat-4, egl-10, egl-19, egl-2, egl-21, egl-8, exp-2, F10E7.9, F19C6.3, F20A1.4, F20D6.8, F21D12.3,
F28E10.1, F32B5.7, F54G2.1, flp-1, fmil-1, frm-3, frm-8, gar-1, gar-2, gbb-1, gbb-2, gfrl-1, glb-24, glb-25, glc-3, glr-5, gpa-3, gpa-7, gpcp-1, grk-2, H10E21.5, H11E01.3, hda-4, hif-1, ida-1,
ilcr-1, inx-1, jip-1, jnk-1, jph-1, K05F1.6, kcc-2, kcnl-1, kcnl-3, kin-1, kin-2, klp-4, kvs-3, lec-3, lev-10, lfi-1, lgc-39, lgc-56, lge-1, lim-9, lin-14, madd-4, marc-5, mca-3, mec-1,
mec-4, mfsd-6, mgl-2, mgl-3, mig-39, mpz-1, nca-2, ncs-2, ncx-4, nep-11, nep-21, nep-26, nhr-1, nhr-157, nlp-14, npr-16, npr-2, npr-3, nrsn-1, nrx-1, nssp-70, olrn-1, pde-1, pde-3, pde-4,
pdfr-1, pghm-1, pitp-1, plc-1, pll-1, prhg-1, ptl-1, ptp-3, qui-1, rab-3, rbf-1, rgs-6, rhgf-1, rimb-1, rpy-1, sbt-1, scd-2, seb-3, shl-1, sipa-1, slo-1, slo-2, sma-9, snt-4, srsy-2,
sul-2, syd-1, T12A7.2, T28D6.5, tag-180, tax-6, tba-5, tbc-16, tbc-8, tmc-1, tom-1, tpa-1, trk-1, trp-1, trp-2, twk-17, twk-2, tyra-3, ubc-17, unc-1, unc-10, unc-103, unc-104, unc-13, unc-14,
unc-16, unc-18, unc-2, unc-25, unc-31, unc-36, unc-41, unc-43, unc-53, unc-58, unc-64, unc-7, unc-73, unc-77, unc-79, unc-80, unc-9, VM106R.1, W05F2.7, W05H12.1, xbx-5, Y54G2A.26, ZC581.9, zfh-2, ZK265.7
